Organism: Schizosaccharomyces pombe
Source: Gene Ontology annotations
Aspect: biological process
Evidence codes: EXP inferred from experiment

Genes annotated directly (1):
- cka1 (serine/threonine protein kinase Cka1): involved in, EXP PMID:34209806

Further genes annotated to more specific terms (9):
- dsk1 (SR protein-specific kinase Dsk1)
- lkh1 (dual-specificity)
- prp24 (RNA-binding protein Prp24)
- prp4 (serine/threonine protein kinase Prp4)
- rbm10 (RNA-binding protein)
- saf5 (protein saf5)
- SPOM_SPAC222.18 (Srp1 family splicing factor)
- SPOM_SPAC29A4.06C (splicing protein)
- tcg1 (single-stranded telomeric-binding protein Tgc1)

GO term: regulation of mRNA splicing, via spliceosome
Any process that modulates the frequency, rate or extent of mRNA splicing via a spliceosomal mechanism.
Identifier: GO:0048024
Synonyms: regulation of nuclear mRNA splicing, via spliceosome
Parent terms: is a regulation of RNA splicing; is a regulation of mRNA processing
Regulates: regulates mRNA splicing, via spliceosome
Child terms with annotated genes: regulation of alternative mRNA splicing, via spliceosome (4); positive regulation of mRNA splicing, via spliceosome (4); regulation of mRNA cis splicing, via spliceosome (3)
